Organism: Homo sapiens
Source: DisGeNET, all sources
Class: Sign or Symptom

Score 0.3 or more (1):
- ATXN7 (ataxin 7)

Score 0.1 to 0.3 (159):
FMR1, CUL4B, DOCK3, FXN, ITPR1, PAK1, PRKCG, PRNP, TUBB4A, PNPLA6, SETX, DARS2, SCYL1, ADAR, ADSL, SLC25A4, ARCN1, ATP1A3, ATP6V1A, CACNA1A, CAPN1, CAV1, SCARB2, ERCC8, CLCN2,
TPP1, CSF1R, CTBP1, DDX3X, ATN1, EEF2, EIF2S3, ERCC2, ERCC3, FAT2, FGF14, GCH1, GRID2, GRM1, GTF2E2, HTT, HLA-DQB1, HSD17B4, IFRD1, KCNC3, KCND3, MAB21L1, MAN2B1, MECP2, CIITA,
MIPEP, MME, MPZ, MRE11, MT-ATP6, MT-ND1, MT-ND2, MT-ND3, MT-ND4, MT-ND5, MT-ND6, MT-TK, MT-TL1, MT-TV, MT-TW, OPHN1, PDYN, PEX6, PMP22, PODXL, POLG, POU3F4, DNAJC3, PSAP, RFC1,
RFX5, RFXAP, ATXN2, ATXN8OS, SLC2A1, SLC9A1, SLC18A2, SPG7, SPTBN2, ELOVL4, TBP, TCF4, TH, TRIO, TRPC3, UBTF, VLDLR, RNF113A, PLA2G6, RFXANK, GPAA1, SYNJ1, SQSTM1, AP1S2, CACNA1G,
HERC1, RAB11B, CACNA2D2, RUBCN, DNAJC6, TECPR2, STUB1, SLC9A6, NOP56, KIF1C, AFG3L2, POLG2, DKK1, PMPCA, SYNE1, NUP62, PLD3, ATXN10, SACS, BSCL2, COQ2, FLVCR1, RRM2B, MECR, WWOX,
TMEM106B, GTPBP2, PDP1, GDAP2, APTX, ANO10, VPS13D, ATAD3A, CWF19L1, ERMARD, TWNK, GBA2, ELOVL5, SIL1, COA7, SLC52A2, UBA5, SLC19A3, LMNB2, PPP1R15B, ATCAY, MARS2, TANGO2, UROC1, MPLKIP,
BEAN1, BRAT1, RNU12, CHAMP1, TMEM240, TGM6, GTF2H5, CCDC88C, ATXN8

Score below 0.1, mostly text-mined (12):
ATXN3, CBLN1, GAD1, HIP1, PPP2R2B, RORB, TRH, ELP1, ZFYVE9, SAR1A, SCA18, FBXO41

Disease: Gait Ataxia
UMLS: C0751837
